COG-E-352
Homo sapiens, Enrichr library DepMap CRISPR GeneDependency CellLines 2023

Set type: genes whose CRISPR knockout reduces the fitness of a cancer cell line
Resource: https://depmap.org/

Genes (358):
AARS2, ACSL3, ADAT3, ADSS2, AGAP9, AHCYL1, AK2, AQP7, ARMC5, ASPM, ATAD5, ATIC, ATP23, ATP5ME, ATP5MG, ATXN10, BAP1, BCS1L, BRD2, BRD7, BTAF1, C18ORF21, C1QBP, C1QTNF4, C9orf78,
CA5A, CACNB3, CAMLG, CBX1, CD2BP2, CDC42SE1, CDIN1, CDK5RAP2, CEND1, CEP55, CEPT1, CHCHD3, CHP1, CHTF8, CIT, CITED2, CLUH, CNN2, COA3, COA5, COA7, COG2, COG4, COG7, COQ2,
COX10, COX11, COX14, COX15, COX18, COX4I1, COX5B, COX6B1, COX6C, COXFA4, CS, CTAGE9, CTC1, CWC25, CXXC1, CYC1, DCP2, DCTN1, DDN, DDX1, DDX28, DHX30, DHX35, DIDO1, DLD,
DLST, DNAJB12, DNLZ, DPY30, DSTN, EARS2, EDC4, EEFSEC, EIF3K, EIF3L, EIF5AL1, EIF5B, ENO1, ENSA, ERAL1, ERCC6L, FAM50A, FARS2, FASTKD5, FBLIM1, FH, FOXD4L5, FPGS, GALP, GART,
GATB, GCSH, GET1, GET4, GFM1, GFM2, GJA3, GLRX5, GNG5, GOLGA6L6, GOLGA8R, GOLT1B, GON4L, GOT2, GPATCH1, GRSF1, GTF3C6, GUCA2A, H3-4, HARS2, HMGN1, HNRNPA1L2, HNRNPF, HSD17B10, HSD17B12,
HUS1, IDH3A, IMMT, INHBE, INSR, INTS13, INTS14, INTS15, IRS2, ISCA1, ITPK1, KAT2A, KIF14, KIFBP, KLF16, KMT5B, KRTAP5-1, KRTAP5-3, LARP4, LARS2, LENG1, LENG8, LGALS9B, LIAS, LIG1,
LRRC37A2, LRRC37A3, MAP1LC3B, MAP4K4, MBTPS2, MCMBP, MDH2, MED10, MED15, MED19, MED24, MED7, METTL17, MICOS10, MICOS13, MIOS, MLX, MRM2, MRPL11, MRPL12, MRPL14, MRPL15, MRPL16, MRPL17, MRPL18,
MRPL2, MRPL20, MRPL22, MRPL23, MRPL24, MRPL28, MRPL3, MRPL40, MRPL42, MRPL44, MRPL46, MRPL47, MRPL48, MRPL50, MRPL51, MRPL52, MRPL58, MRPL9, MRPS17, MRPS18B, MRPS18C, MRPS2, MRPS25, MRPS26, MRPS27,
MRPS28, MRPS30, MRPS31, MRPS6, MRPS7, MRPS9, MTFMT, MTG1, MTHFD1, MTRF1L, NAA30, NACA2, NAMPT, NARS2, NDUFA1, NDUFA10, NDUFA13, NDUFA2, NDUFA6, NDUFA8, NDUFA9, NDUFAF3, NDUFAF4, NDUFAF7, NDUFB11,
NDUFB2, NDUFB4, NDUFB5, NDUFB6, NDUFB8, NDUFC1, NDUFS1, NDUFS2, NDUFS3, NDUFS7, NDUFV1, NDUFV2, NFATC2IP, NFE2L3, NIPBL, NME2, NOA1, NPEPPS, NSMCE1, NSMCE2, NSMCE4A, NSUN4, NUTM2A, NXT1, OR10C1,
OR4C46, OR4K1, OR4N2, OR7G2, ORC2, ORC3, PARS2, PDCD6IP, PDE12, PDS5A, PET100, PET117, PFAS, PHF23, PI4KB, PLEC, PLTP, PNISR, PNKP, POLG, POLG2, POT1, POTEH, PPP6C, PPP6R3,
PRORP, PRPS1, PRUNE1, PSTK, PTCD1, PTTG1, PUM1, PYM1, PYURF, QRSL1, RAB18, RAB1A, RARS2, RBM12, REV1, REV3L, RFC1, RMI2, RNF123, RNF168, RNF40, RPIA, RPUSD4, RTN4IP1, RTRAF,
SAP130, SDHA, SDHAF2, SDHB, SEPHS2, SEPSECS, SHMT2, SLC16A1, SLC16A5, SLC25A19, SLC25A26, SLC25A38, SLC25A51, SLC4A7, SNRPA, SOX2, SPATA31A7, SPRING1, SSBP3, STAG1, STARD7, TBC1D20, TEFM, TEN1, TFB1M,
THAP12, THOC6, TIMMDC1, TIPARP, TMSB10, TNNT2, TOX4, TPRKB, TRAPPC13, TRMT10C, TRUB2, TSEN34, TSFM, TUBD1, TUFM, TWNK, UBE2H, UBE2V1, UQCR10, UQCRB, UQCRQ, USE1, UTP14A, WAC, WARS2,
WDR59, WDR86, ZC3H3, ZFC3H1, ZMYND8, ZNF143, ZNF91, ZNHIT1
